Organism: Mus musculus
Source: miEAA, miRTarBase mature

microRNAs (5):
mmu-let-7b-5p, mmu-miR-181a-5p, mmu-miR-30e-5p, mmu-miR-324-3p, mmu-miR-34b-5p

microRNA set: Sfmbt1
